Phenotype: genitalia
Species: Drosophila melanogaster
Database: FlyBase phenotype annotations (phenotypic class, or the anatomical structure affected)
Description: A collective name for the external and internal organs directly participating in the propagation of the species.
Identifier: FBbt:00004826
Parent terms: is a anatomical structure; is a ventral ectoderm derivative; part of terminalia
Child terms with annotated genes: female genitalia (20); male genitalia (55)

Genes whose perturbation gives this phenotype (25):
- rtg (rotated genitalia): rtg<G44>; rtg<G6>
- mys (myospheroid): mys<ts93> (male, heat sensitive) PMID:6811687
- twg (twisted genitals): twg<1>
- Abd-B (Abdominal B): Abd-B<M6> (female) PMID:16453854; Abd-B<S4> PMID:8095914; Abd-B<iab9-tuh-3> PMID:8095914; 43 more
- Iswi (Imitation SWI): Iswi<2> (somatic clone) PMID:10882076
- dally (division abnormally delayed): dally<ΔP-188> PMID:8582281; dally<ΔP-527> PMID:8582281; dally<06464> PMID:11801730; 11 more
- sge (shifted genitals): sge<1>
- sx (sexcombless): sx<1> PMID:17248233
- mor (moira): mor<4> (somatic clone) PMID:9256357
- Sxl (Sex lethal): Sxl<FLΔ.Hsp83> PMID:10082569; Sxl<FL.Hsp83> PMID:10082569
- DENR (Density regulated protein): DENR<KO> PMID:25043021
- pi (pied): pi<1> (male)
- defl (deflated): defl<unspecified> (pharate adult stage) PMID:19326441
- ash2 (absent, small, or homeotic discs 2): ash2<16> PMID:8889525; ash2<13> PMID:8889525; ash2<1> PMID:8889525; 6 more
- ph-p (polyhomeotic proximal): ph-p<5PS> PMID:9463384
- dsx (doublesex): dsx<D> PMID:1907583; dsx<H55> PMID:1907583; dsx<H47> PMID:1907583; 4 more
- l(2)37Da (lethal (2) 37Da): l(2)37Da<1> PMID:8316210
- CTCF (CTCF): CTCF<C2> (adult stage) PMID:34311130; CTCF<GE24185> (adult stage) PMID:34311130; CTCF<C1> (adult stage) PMID:34311130; 2 more
- ken (ken and barbie): ken<1>
- opb (opaque broad): opb<1>
- ber (berrytail): ber<1>
- l(1)7Ad (lethal (1) 7Ad): l(1)7Ad<3> (male) PMID:17246118; l(1)7Ad<9> (male) PMID:17246118; l(1)7Ad<1> (male) PMID:17246118; 7 more
- thvd (thick vein delta): thvd<1>
- RpL15 (Ribosomal protein L15): RpL15<unspecified> PMID:15687284
- ph-d (polyhomeotic distal): ph-d<5PS> PMID:9463384

Further genes annotated to more specific terms (52):
ab, ano, bi, br, Btk, ca, chico, cic, cos, ctt, Debcl, Doa, dpp, Drice, E(z), en, exd, Fas2, ge, hh, hth, ix, l(3)84Db, l(4)102CDj, m,
M(3)80, Met, Moe, Myo31DF, PDZ-GEF, pfy, Pka-C1, Poxn, rn, rp, RpS3, rub, Sam-S, sdk, sha, sim, smo, tkd, tra, tra2, trx, tw, tyn, Uvrag, vir,
wg, wtw
